Organism: Homo sapiens
Source: Probes & Drugs

Targets (10):
- AMPC: biochemical pActivity 4.95
- CYP1A2 (cytochrome P450 family 1 subfamily A member 2): biochemical pActivity 4.9
- RORC (RAR related orphan receptor C): biochemical pActivity 4.47
- FTL (ferritin light chain): biochemical pActivity 4.4
- CYP2C9 (cytochrome P450 family 2 subfamily C member 9): biochemical pActivity 4.5
- NPC1 (NPC intracellular cholesterol transporter 1): biochemical pActivity 5.6
- CYP2C19 (cytochrome P450 family 2 subfamily C member 19): biochemical pActivity 4.6
- CYP2D6 (cytochrome P450 family 2 subfamily D member 6 (gene/pseudogene)): biochemical pActivity 5.35
- RAB9A (RAB9A, member RAS oncogene family): biochemical pActivity 5.4
- SMN1 (survival of motor neuron 1, telomeric): biochemical pActivity 4.75

Compound: PD229781
